YBX1 (Y-box binding protein 1)
Homo sapiens, ChEA3 tissue library, endocrine glands

Content: genes co-expressed with the factor in samples of this tissue

Co-expressed genes (300):
E2F1, MCM10, NCAPG2, C4orf46, ATAD2, HASPIN, CDC6, URB2, DTL, SET, ALYREF, ZNF367, ERCC6L, PVR, CDK2, CH507-236L23.2, CH507-338C24.2, KIRREL1, SHOX2, CHAF1A, CDKN2A, TLCD3A, USP1, TOR1B, RAD51AP1,
PLK4, GNG12, NUP58, CDCA4, ULBP3, CDC25A, TICRR, DDX20, NUP153, ONECUT2, YWHAG, ZNF695, NCS1, RFLNB, RAD18, E2F3, ETF1, RAD23B, MTPN, RCOR1, DNA2, RACGAP1, LRRC59, MCM2, SPAG5,
PAICSP1, TMEM201, YES1, DOHH, CAVIN1, DNMT1, SOCS4, EXO1, HNRNPK, RBM24, KPNA4, MAD2L2, RAD54L, TFRC, ZNF787, TMPOP2, CABLES2, MTFR2, MCM7, ZNF35, ZNF473, GPR3, TUBA1B, CCNE2, PCNA,
EZH2, SLBP, GAS2L3, NOC2L, BATF3, PTBP3, PTGER2, ZNF887P, YWHAZ, MASTL, SENP1, TRMT61A, CERS1, CDCA2, PLEKHF2, MEX3D, BAZ1B, ZNF670, ENTPD7, SLC3A2, FEN1, DYRK3, ODC1, HEATR1, DIAPH3,
CFHR3, RBM27, RBL1, HACD2, ANKRD33B, CDC25C, RFK, TAF5, DDX21, NEMP1, H2AX, CDC42, XPO6, FANCB, SLC25A1P5, TSR1, PSMD8, RAB8B, XRCC3, CLIC4, POLA1, KCTD9, POLR3D, ZNF281, MAGEC2,
FERMT2, SURF4, CIP2A, LRP12, TAF9, KIFC1, KIF24, CUL2, CENPM, AK4, STAC, UBE2S, MAGEA2, HSPH1, SGPP1, UBQLN1, B3GNT5, PTBP1, FAM111B, PPM1AP1, RPRD1B, ZBTB11, CDCA5, SLC16A1, VMA21,
GPRIN1, HIF1A, WNT16, PLAGL2, MTND4P32, HMGB1P14, AC004980.10, ELL, SSR3, THAP12P3, ARL5B, RP4-814D15.1, FANCA, OCLM, ACTG1, TUBB2A, NXT2, MAPRE1, PI4K2A, LRRC66, RRN3, MAGEA12, ERF, MED1, QSOX2,
EXOSC10, TXLNG, NRAS, ABCE1, MTND5P26, CSAG1, AL365181.1, TAF4, ADAM11, SHCBP1, JPT2, MAGEA3, HS3ST3A1, ILRUN, EIF4H, SLC35A2, MAGEA2B, MEX3B, RBM12, LAMP2, EIF5A2, SEC61A2, ARL13B, NXPH2, ZBTB6,
M6PR, DONSON, RALGAPA1P1, ZNF146, LIN54, NCR3LG1, RHEB, PNP, PAQR3, CTD-2561J22.2, HELLS, ZNF878, CHD1, IFRD1, NSUN2, YTHDF2, ZBTB9, GRWD1, PAGE2, NEU1, NUFIP2, ELF4, SAR1A, TOPBP1, E2F8,
PPP1R15A, GLO1, WDR76, GPNMB, AMD1, MAK16, AGFG1, RHOQP1, RP11-1070B7.2, C9orf153, KPNB1, TET1P1, RLF, ZNF804A, TWSG1, GDF1, RBBP8, TRPC4, OVOL3, OR2L1P, CLCF1, BAZ1A, POM121, RP11-272L13.4, RPL21P121,
WDR49, LRRC8E, RP11-575G13.2, SCML1, SEPTIN11, DZIP1L, RASAL2, ADCY10, MSANTD3, USP36, CTD-2116N17.1, ZFYVE1, TAF4B, CBL, FANCI, PHLDA2, MYBL2, GNL2, COX6A1P2, HDGFL1, RP11-30H9.1, SACK1D, HAUS2, LCORL, TNPO2,
CKS1BP3, KLHL25, C2orf66, MAGEA1, VGF, KIF2C, POLD1, MCM5, SUCLA2P2, MMP16, S100A2, COPS3, ALX4, ZSCAN20, ORC1, AC006486.9, SPRTN, ZBTB34, KCTD4, AC073091.2, TMEM38B, PPP2R2A, KLHL26, MTCL3, CENPQ
